Organism: Homo sapiens
Source: ChEA3 tissue library, lung
Content: genes co-expressed with the factor in samples of this tissue

Co-expressed genes (300):
PREX2, KCTD12, RBMS3, SCN7A, FAM13C, PHACTR2, RUNX1T1, BMPR2, KDR, LAMA4, SETBP1, MYH10, SHROOM4, CCDC102B, ERG, DPYSL2, DOCK4, PCDH17, ITGA8, TACC1, COL6A6, ROBO2, HMCN1, CALCRL, ABCA8,
CD93, PLXDC2, DIPK2B, PCDH12, LDB2, LHFPL6, MACF1, GUCY1A2, DCHS1, HECW2, NFIB, FRY, CDH5, ABI3BP, A2M, GAB1, ABCA6, SASH1, PLSCR4, RHOJ, TEK, IGSF10, PTPRB, SPON1, COL14A1,
FMNL3, LAMA2, PRDM6, LUM, LIFR, TGFB3, MEF2C, PDLIM3, C1QTNF7, RAPGEF5, TANC1, ARHGAP31, SPARCL1, SEMA6A, TBX5, UTRN, EDNRA, ACVRL1, CACNA1C, QKI, FHL5, ADH1B, MAMDC2, ECM2, RGS5,
PPP1R12B, MMRN2, PIEZO2, CYYR1, PTPRG, MEF2A, EDNRB, HIPK3, CLEC14A, NFIA, BMP5, SORBS1, SMAD4, EOGT, ZNF423, ZEB2, LYVE1, MYH11, RAPGEF4, FLT4, RASL12, GIMAP8, CD34, BCL6B, PLEKHG1,
RGL1, KLHL3, ADGRL4, FZD4, FAT4, ANGPTL1, TNS1, IL33, SH3D19, TIE1, STARD9, SYNPO2, PRICKLE2, NOTCH4, GPC3, LMCD1, SHE, ANK2, PECAM1, NHSL1, FGD5, SEMA6D, ROBO4, PPFIBP1, PALD1,
VWF, FLT1, PGR, DDX17, MPDZ, EMCN, KALRN, DLC1, TRPC6, NKD1, IL1R1, ACTA2, PGM5, DDX6, ENPP2, TIMP3, MAN1A1, FZD1, PRKG1, ITPR1, LSAMP, WNT2, VSTM4, SLIT2, AFAP1L1,
TMT1A, ABCA10, GAS7, DAAM2, SOX5, SLIT3, PDZRN3, ADCY4, ZNF662, JAM2, DOP1A, DACH1, COL6A5, PMP22, PLEKHH2, FMO2, STAT2, HEYL, RNF180, CCDC50, HPSE2, STAB1, SELENOP, PRKCE, TCF21,
MGP, DYRK1A, C7, APLNR, ADGRL2, SESN3, HCFC2, MEIS1, KIDINS220, DOCK9, INMT, GUCY1A1, GIPC2, HEG1, ECSCR, INSR, PTPRD, WSB1, CGNL1, FBXL7, AASS, TP53INP1, TTC28, SIK2, COL21A1,
CD302, PARD3B, TBX4, ENPEP, TBC1D2B, TNXB, NPHP3, NHSL2, TBC1D9, AKAP11, ADARB1, CDO1, FCHSD2, PLXNA2, COLEC12, KCNK3, FHL1, FILIP1, EGFL6, MAGI1, EVI5, KANK2, STXBP6, GARRE1, AEBP1,
SMARCA2, RXFP1, RUFY3, SMAD9, RASIP1, NDNF, CYBRD1, KCNT2, CDK14, PLN, HHIP, BMP2K, ITGA9, ARMCX4, ASPN, GRIA1, SYNE1, STON1, HECTD2, ARHGEF15, RBMS2, PDZD2, CHRDL1, COL3A1, ZNF704,
CRISPLD2, FAM162B, CIITA, CXCL12, MAF, SPARC, N4BP2L2, MEOX2, IGF1, SH3PXD2A, ADGRF5, FILIP1L, NAIP, MYCT1, VEGFD, PRELP, RBM5, LRCH1, HEPH, NPNT, YY1P1, DOCK6, SVEP1, PJA2, HERC1,
FBLN1, TSPAN12, PIK3R3, MBNL2, RP5-1052I5.2, MECOM, ARHGEF12, ITGA1, ZDHHC17, BLTP1, ZNF532, POSTN, MYCBP2, COL8A1, FOXN3, DPT, IRAG1, DMTF1, PDPN, ADD1, DNAAF9, EFCC1, AQP4, EPB41L2, IL6ST

Transcription factor: TCF4 (transcription factor 4)
